# collagen biosynthetic process

Organism: Drosophila melanogaster
Source: Gene Ontology annotations
Aspect: biological process
Evidence codes: IBA biological aspect of ancestor; IMP mutant phenotype

The chemical reactions and pathways resulting in the formation of collagen, any of a group of fibrous proteins of very high tensile strength that form the main component of connective tissue in animals. Collagen is highly enriched in glycine (some regions are 33% glycine) and proline, occurring predominantly as 3-hydroxyproline (about 20%).

Genes annotated directly (1):
- Tmem131 (Transmembrane protein 131): involved in, IMP PMID:32095531; IBA

Identifier: GO:0032964
Synonyms: collagen anabolism; collagen biosynthesis; collagen formation; collagen synthesis
Parent terms: is a biosynthetic process; is a collagen metabolic process
